volume-sensitive chloride channel activity
Danio rerio, ZFIN single-gene phenotypes, by affected structure or process

Enables the transmembrane transfer of a chloride ion by a volume-sensitive channel. A volume-sensitive channel is a channel that responds to changes in the volume of a cell.

Identifier: GO:0072320
Parent terms: is a volume-sensitive anion channel activity; is a chloride channel activity
Aspect: molecular function

Genes whose perturbation gives this phenotype (1):
- lrrc8aa (leucine rich repeat containing 8 VRAC subunit Aa): (decreased process quality) EKW + MO1-lrrc8aa ZDB-PUB-161001-4; (decreased process quality) EKW + MO2-lrrc8aa ZDB-PUB-161001-4
